# hsa-miR-29b-1-5p

Organism: Homo sapiens
Source: DIANA-TarBase v9

Targets supported by HITS-CLIP (69):
ABCE1 ARL8B CACUL1 CKAP5 COMMD2 CUL4B CYP1B1 DHX15 EIF2B1 EML5 ENSG00000267303 EXOC5 FAM120A FEM1C GLT8D1 GNPAT GPCPD1 HECTD1 HIPK1 HSPA8 ITPRIP LARS1 LIN54 MAP1B MAP7
METTL8 MFSD6 MINDY3 MTDH NAPA NEMP1 NFIA NFKB2 NOM1 NPAS2 NR2F2 NSMCE3 PBRM1 PDZD8 PEG3 PLOD2 PPIL1 PPM1L PRMT9 PRPF19 PRRC2B PTPRD R3HDM1 RAVER1 RPN2
SCAI SLC30A7 SOX12 STC1 STXBP5 SVBP TAF15 THSD4 TIAL1 TJP1 TRIM28 TRIO TRPC4AP TUBB TXNIP USP32 USP47 VEGFA ZNF462

Targets supported by HITS-CLIP, PAR-CLIP (12):
BRD4, CASK, CCND1, DNAJB9, DYNC1H1, EIF3A, HIPK3, HUWE1, NR3C1, QRICH1, SPRED1, ZBTB37

Targets supported by Luciferase Reporter Assay (1):
TGFB2

Targets supported by PAR-CLIP (510):
PHKB GNL1 C11orf24 STRN3 PALM2AKAP2 ZBTB20 BAIAP2L1 CHD1 C1orf226 IKZF2 ARHGEF16 NSD1 TMEM184C ZBTB41 DENND11 MOB1A RNF6 PRR14L METTL9 JMJD1C UFL1 RXRA COPA GTF3C4 SPTY2D1
RANBP9 DECR1 NAA15 ICE1 PKP4 LY75 ZNF544 GMNN DENND6A CCND2 LGR4 MBNL2 NUP188 CCNT2 KPNA1 ZNF362 AMMECR1 UGGT1 CNOT7 B4GALT1 PCLO NCOA1 ZSCAN21 TMEM214 TENT2
SSH2 NSUN2 PRCP SERTAD3 SNX2 EGLN1 HSPA5 PPP1CB ACOT7 MICOS10 ERI1 VIM ANKFY1 SPRING1 TET3 SMG7 RORA MEX3C WIPF1 KLHDC2 NME1-NME2 XPNPEP2 THOC6 DKK1 CLIP1
ARFIP2 HNRNPK SMIM13 TOX4 MTFR2 LOC112694756 KANSL1 ZNF804A CREBZF ADA MYO5A NAP1L2 ZHX3 CCDC47 ZNF134 PPP3R1 TATDN2 KRR1 TTC33 PCMTD1 STARD4 ARL5A EIF1AD ODAD2 TMPO
PAK2 ARID1A IRF2 SKIL NSD3 RBM27 NDRG4 ATP2B1 KIF20B PRKAG1 PTPN1 ZNF800 ELP3 ECD SPHKAP RPAP2 SMARCA5 DDHD1 AGO3 GINM1 MATR3 ZNF780A ZNF776 MTNAP1 CHRAC1
HOMEZ KLRK1 REPIN1 FRK LTA4H AMD1 CMC2 EXOSC8 CCNG1 ITPK1 CSTB FAT1 TXNDC11 SETX IL6R ZNF681 NEK7 RBM47 SLC35A1 STX6 ZDHHC2 PAFAH1B1 AGO2 ZNF148 ONECUT2
NME4 POU2F1 OSER1 PHAX MRPL19 PDHB CAPRIN1 SMNDC1 ZEB1 TOP2B TAOK1 ZRANB2 TAF4B DAZAP2 DCP2 STOML2 SLBP KCNN3 RRM2B EDA2R SLAIN2 MBNL3 CYRIB WWC1 ZNF507
PSIP1 TMOD3 APEH COPS3 NIN BAG5 AKAP13 RABGEF1 CTNNB1 SIAH1 GEMIN8 ADNP HAGHL LMNB1 TUT4 NSMAF HNRNPA3 PITPNM1 MAST3 GIN1 CEP44 HDAC1 STIL RESF1 ARL4C
PTBP3 RARA EML4 TMEM260 VPS52 LAMA2 YWHAQ PRPF40A CCDC6 PRCC COX11 PATL1 BCOR DDX47 DICER1 DNTTIP1 LMO2 SPAG1 MED14 GAN C2CD5 MT-ND4 MIA3 CHST15 NCOA2
PKN2 ELF1 PELI1 ZBTB34 EIF2A KRT8 HSPH1 MYB ASH1L SMC2 KLHL12 APOL6 DNAJC7 TAX1BP1 SMIM20 GPR32 DCLRE1B CWF19L1 ZNF382 SLC11A2 CCDC179 FAR1 ARHGAP5 FBXO38 PEBP1
DCTN4 CAMK2G NOL9 RAF1 PPP3CC TBPL1 LRRC8B LYRM2 XPNPEP1 CPNE8 WAPL ZC3HC1 AAAS PBX3 HINT3 LRRC57 SH3BP4 SECISBP2L FAS WDFY1 RGS20 UBALD2 ACTR10 FZD7 ZNF609
PPP1R12A TLR10 LLPH UBE3A ZNF292 KCTD5 RGL2 ILF3 SGPP1 UBE2A NCOR1 CYB5R3 HMGCR LIN9 TARDBP TOB1 NUMA1 XRN1 ZMIZ1 ZNF551 FOXP2 CCDC32 DUSP2 SLAMF6 KCTD10
PLAGL2 SINHCAF LCOR LRRC58 BNC2 MED13L BRIX1 CPEB3 NARS1 VCF1 CAP1 CREB5 EAF1 SYAP1 FIGN ZBTB44 C8orf76 TGDS ANKLE2 CSNK1G3 CALM3 FBL STAMBP EP300 NDRG3
EFCAB14 SRC SERTAD2 KLHL20 SLK MGA EPHB1 RANBP10 EFCAB7 TM9SF2 TTN HNRNPA2B1 EBF1 CRYBG1 WNT10A SNRNP48 RILPL2 RAD23B TIPRL ETF1 SYBU ZC2HC1B BRWD1 TRIB1 SIX3
CACNB2 ABHD6 IFNAR2 MAP7D2 SRP72 USP6NL FLCN UBE2H SDHAF2 DENND4A SMAD5 KRABD2 DHX9 COL3A1 FSTL5 WDR26 FAM120C HMGA2 EPSTI1 MAGED2 TPI1 MARCHF7 RAPGEF2 BRD10 RC3H2
SLC20A1 CCDC88A PSG1 ASCC3 NEIL3 UBE2B SP1 RNF10 RSF1 LDLRAP1 ZNF107 FARP2 ETV6 GOLGB1 MRPS30 POU2F2 NUP58 NFKB1 MMD FNDC3B JPH1 TOB2 EDRF1 GSTP1 YWHAZ
PSME3 VRK1 BTG2 ATOSA NOTCH2 TTC6 PDLIM5 CUX1 VAPB RPL35A RAB5C STT3A RABEP1 ZDHHC12 RHOA FBXO42 ZNG1B HPS5 GCLC ATXN1 INPP5B MED1 NFIB TNRC6B CARS1
CCT6A ZNF644 CAMSAP2 UBE2C SIPA1L2 FEM1B AKAP10 PCF11 PLK2 PFN1 FRYL KAT2B RMND5A ZNF562 AKIRIN2 KMT2C KIF5B PDE4B ZBTB7A STK35 GALNT1 UBR4 GIGYF1 IQGAP1 DDX3X
SACS PTAR1 MTUS1 ZNF727 MRPS35 PLEKHA2 CDK6 GRIK3 KIFC1 CNTROB TCEA1 ZNF618 TMED5 PABPC1 MYCBP2 BARHL1 GOLGA4 UBAP2L RPS17 SLC44A1 SAMD12 FAM171B ZNF195 SH3BP2 NHERF2
TENT4A TBC1D2B RNF44 BRCA2 ORMDL1 PDPK1 APOOL MON2 MBNL1 POGZ MSL3 SUN1 TNRC6A HIPK2 LAPTM5 ATG3 TSLIG2 FBXO28 PPP1CA G3BP1 NHLRC3 PHF21A CARNS1 DLGAP5 FBXO46
DUSP11 TANC2 TNPO1 ARIH1 TBL1XR1 CSNK2A3 MEX3A SEMA6D SHMT2 UNC5D

Targets supported by qCLASH (6):
GORASP2, MT-ATP6, SNTB2, TGFBR2, THOC2, TUBB4B
